# retinitis pigmentosa 1

Organism: Homo sapiens
Source: Rat Genome Database disease ontology annotations
Evidence codes: EXP inferred from experiment; IAGP association of genotype and phenotype; ISS sequence or structural similarity

A retinitis pigmentosa that has material basis in mutation in the RP1 gene on chromosome 8q12.

Genes annotated directly (2):
- RP1 (RP1 axonemal microtubule associated): EXP from CTD; IAGP from ClinVar; IAGP from OMIM; 13 more
- ABCA4 (ATP binding cassette subfamily A member 4): IAGP from ClinVar PMID:17325179; IAGP from ClinVar PMID:25741868

Identifier: DOID:0110390
Synonyms: RP1; RP1-RELATED CONDITION; RP1-RELATED DISORDERS; RP1-RELATED RECESSIVE RETINOPATHY; RP1-RELATED RETINAL DYSTROPHY
Parent terms: is a autosomal dominant disease; is a autosomal recessive disease; is a retinitis pigmentosa
